# Vemurafenib

Organism: Homo sapiens
Source: DSigDB
Evidence: PubChem bioassay activity

Targets (1):
- YES1 (YES proto-oncogene 1, Src family tyrosine kinase): Potency 1.3734 uM
